Organism: Homo sapiens
Source: DisGeNET, curated associations
Class: Congenital Abnormality

Associated genes (8):
- INSL3 (insulin like 3): score 0.38; CTD; 2 papers
- ATRX (ATRX chromatin remodeler): score 0.30; CTD; 1 papers
- BCL2L1 (BCL2 like 1): score 0.30; CTD; 1 papers
- CASP3 (caspase 3): score 0.30; CTD; 1 papers
- CBL (Cbl proto-oncogene): score 0.30; CTD; 1 papers
- CHRM3 (cholinergic receptor muscarinic 3): score 0.30; CTD; 1 papers
- GPX4 (glutathione peroxidase 4): score 0.30; CTD; 1 papers
- HSD3B2 (hydroxy-delta-5-steroid dehydrogenase, 3 beta- and steroid delta-isomerase 2): score 0.30; CTD; 1 papers

Disease: Bilateral Cryptorchidism
UMLS: C0431663
